# ZFAT (zinc finger and AT-hook domain containing)

Organism: Homo sapiens
Source: ChEA3 tissue library, endocrine glands
Content: genes co-expressed with the factor in samples of this tissue

Co-expressed genes (299):
RIC1, HLA-L, ADAM20P1, LRRC37A15P, PPFIA1, RP11-458D21.5, PDPK2P, AGO2, ZRANB1, TTBK2, SPOPL, DUXAP9, EIF2AK3, MAFA, FSIP1, RELT, CSNK1G1, NOTCH2NLA, WRN, RP11-1023L17.1, USP3, ACSM4, TAOK1, NLRP3P1, PPP3CC,
AF011889.5, OR4N2, ADAM21, NFAT5, GPR79P, BEND3P3, RP11-15H20.8, YTHDF3, CSAG3, CSPG4P11, ULK4, FBXL13, BEND3P1, AC073464.11, STARD5, CCDC150P1, SERTAD4BP, GJA9, ZNF267, BX004987.1, NBPF9, SMG1P2, TULP4, FAM91A1, OBI1,
SMG1P1, EAF1, NBPF19, PPP2R2D, ANKRD20A2P, UHRF2, CTTNBP2NL, LDC1P, HIVEP2, ZPR1P1, PARGP1, HAPSTR1, RP11-106M3.2, RP11-308D16.2, MMP12, PDPK1, MFAP3, IQUB, CTD-2666L21.1, TSC22D2, XX-CR54.1, RP11-295P9.13, RP11-15B24.3, ZNF137P, JRK,
RNF103, CR848007.2, CASP8AP2, YAP1, CSPG4P10, NUTM2B, FAM91A3P, PCBP2P1, ULK4P3, RP11-100G15.12, SPTLC1P1, CREB1, MOB1A, SMG1, ANKRD20A1, CSNK1A1, ULK4P2, RBM15, BDNF, BACH1, RP11-613H2.1, PRICKLE2, SEC22B, AC130709.1, PARG,
TPTE, BMS1P4, RP11-146B14.1, OR2C3, RNF169, STRIP1, ANKRD20A8P, LRTM3, DYRK2, BMS1P22, FAM53C, RP11-646I6.3, CD99P1, AMOTL1, RBBP4P2, INO80, CH17-472G23.1, ZBED6, ZBTB32, CADM3, PLA2G15, ACMSD, C20orf204, LCORL, C3orf38,
KRT8P46, PDXDC2P, RBM19, CH17-472G23.4, KPNA6, RP11-145E5.5, PHF24, AC005779.2, AC098826.5, RSU1P3, FGF7, RP13-33H18.1, MICE, SMURF1, IL6, CECR7, KIZ, ZNF322, AC097374.2, TLK2, INHCAP, IGHE, GARIN4, RP11-815J4.6, SDHAP1,
FOXC1, PTENP1, ALX3, RP11-64D22.5, SP4, VPS11, NBPF10, PRIM2, PDPR, RAB28P5, BLID, LRRC37B, MRPS6P2, LINC00680, RP1-152L7.5, LINC00431, NUP98, ELOA, PPP1R2, CTD-2116N17.1, RP11-453E17.3, TSSK2, AC093616.4, ACOT6, RP11-23J9.7,
MCHR2, ANKRD20A19P, GUCY2C, PLGLB2, HCG27, CDR1, TRMT44, H3P4, PEAK1, AC092881.1, DES, TPTE2, ANKRD18A, NBPF14, DCP1A, MRPS31P5, TUT7, RP11-794P6.2, RP11-50E11.2, KRT18P7, MAP3K4, TMF1, GS1-259H13.13, CTD-2547E10.6, ZNF460,
RP11-104H15.12, ENPP7P1, SPINK7, ZNF512, AC093724.2, DNM1P51, MORC3, DCAF8L2, AMMECR1L, ANKRD20A3P, VXN, RP11-236F9.2, OR2A1, ENPP7P4, RP11-213G2.1, CFAP47, MRPL35P3, ANTXRLP1, ALG1L2, REST, COCH, TMED11P, RP11-495P10.10, SPDYE1, PDZK1P1,
RP11-403I13.4, MYH1, TET3, UBE3A, RP11-309L24.4, AC023908.1, FDPSP7, SPDYE6, SYNM, ADAM7, ZNF705EP, MYLK4, DDN, CASP1P2, ZNF518A, RP11-141C7.2, GPATCH2L, RNY4P13, UHRF2P1, NKAPP1, ULK4P1, RPSAP41, AC092835.2, BP-2171C21.2, ST7,
RPS21P4, TUBA3C, SMCR8, ZNF761, INO80D, ZNF805, PATL1, C21orf91, RP11-504P24.3, RP11-402G3.3, RP11-382B18.5, RP11-368M16.7, H3-4, RP11-98L12.2, PPP1R2B, ZNF705A, MGAM, RP11-84A14.6, ZKSCAN2, RP3-465N24.5, CXorf51B, ACTN3, ANKRD62P1, CTD-2285G11.1, PRSS51,
RIOX1, AC090774.2, NBPF5P, C1QTNF9, RP11-303G3.6, TSSK1B, RP5-937E21.8, PRB3, HSFY2, BMS1P3, CCDC179, TP53TG3, RP11-611O2.3, SLC25A24P1, NCOA3, ADAM5, C16orf82, ERVK3-1, RP11-343C2.7, RP11-407P15.1, XX-FW81066F1.2, RP11-322N21.2, ZCCHC7, ANG
